Organism: Gallus gallus
Source: Gene Ontology annotations
Aspect: molecular function
Evidence codes: IEA electronic annotation

Genes annotated directly (1):
- DDO (D-aspartate oxidase): enables, IEA

GO term: spermidine transmembrane transporter activity
Enables the transfer of spermidine, N-(3-aminopropyl)-1,4-diaminobutane, from one side of a membrane to the other.
Identifier: GO:0015606
Parent terms: is a polyamine transmembrane transporter activity
